viable (part 4 of 7)
Drosophila melanogaster, FlyBase phenotype annotations (phenotypic class, or the anatomical structure affected)

A phenotype that is survival to mature adulthood, where mature is defined as after adult stage A3 (FBdv:00006012).

Identifier: FBcv:0000349
Parent terms: is a phenotypic class
Child terms with annotated genes: partially lethal - majority live (159)
Aspect: phenotypic class

Genes whose perturbation gives this phenotype, continued:
- CG31678 (uncharacterized protein): CG31678<EY09774>
- Cndp2: Cndp2<Δ> PMID:30885138
- BG02169: BG02169<BG02169> PMID:17028343
- 2mit: 2mit<c03963> PMID:24098788
- 2L-144-32: 2L-144-32<2L-144-32>
- Sulf1: Sulf1<ΔP1> PMID:20637191; Sulf1<Δ1> PMID:21305649; Sulf1<ΔP1> PMID:36897575; 2 more
- CG9399: Mpc2a<LA00183>
- Desat1: Desat1<CB02105> PMID:17194782; Desat1<1573-F7> PMID:15489528; Desat1<1573-1> PMID:15705556; 28 more
- Drice (Death related ICE-like caspase): Drice<C1> PMID:26542461; Drice<S2> PMID:26542461; Drice<L1> PMID:26542461; 4 more
- eIF4EHP: eIF4EHP<CP53> PMID:15882623; eIF4EHP<CB05417> PMID:17194782; eIF4EHP<e03164>; 1 more
- asp: asp<DD7> PMID:8913753; asp<t25> PMID:26620907; asp<DD9> PMID:8913753; 2 more
- ft: ft<1> PMID:3417051; ft<k07918> PMID:22399682; ft<1>; 3 more
- CG11378: CG11378<e03299>
- Syt12: Syt12<f00785>
- Mod(var)1356: Mod(var)1356<1356> PMID:11901117
- lncRNA:TS6: lncRNA:TS6<KO> PMID:27516619
- ImpE1: ImpE1<f03112>
- Flo2: Flo2<d06490>; Flo2<EY11116>; Flo2<EY07939>; 1 more
- Map60: Map60<Ubi-p63E.PB> PMID:14996941; Map60<CB03167> PMID:17194782
- Smg5: Smg5<EP2171> PMID:10471707; Smg5<34Eb-2> PMID:12591244
- Cpr97Ea: Cpr97Ea<e02854>
- CG7120: CG7120<c02508>
- wapm: wapm<1>
- CG33722: CG33722<e03518>
- CG43322: CG43322<c06748>
- grsm: grsm<EY07602>
- CAH7: CAH7<d06973>
- tms: tms<1>
- CG8142 (uncharacterized protein): CG8142<e04583>
- gro: gro<BFP2> (recessive) PMID:1638995; gro<1> PMID:9383058; gro<131> PMID:11063695; 1 more
- prom: prom<EY08306>; prom<1> PMID:17036004; prom<2>; 1 more
- CrebA: CrebA<wR3> PMID:9178009; CrebA<wR13> PMID:9178009; CrebA<wR7> PMID:9178009; 3 more
- Toll-6: Toll-6<26> PMID:23892553; Toll-6<31> PMID:23892553; Toll-6<ex70> PMID:21158756; 1 more
- CG10508: CG10508<f00325>
- CG30265: CG30265<EY06754>; CG30265<EY02370>
- Naxe (NAD(P)HX epimerase): Naxe<f02346>
- Tsp68C: Tsp68C<EY07135>
- rush (rush hour): rush<EY04977>
- su(eas)7: su(eas)7<7> PMID:15937125
- fry (furry): fry<MI01128> PMID:25824290; fry<PL00631>; fry<MI12326-GFSTF.1> PMID:38479391
- lawc (leg arista wing complex): lawc<KG09043>; lawc<EY08588>
- Mkk4: Mkk4<G894> PMID:19888449; Mkk4<G657> PMID:19888449; Mkk4<G136> PMID:19888449; 18 more
- cyr: cyr<EY11622>
- Gr94a: Gr94a<EY09278>
- p130CAS: p130CAS<MI00155> PMID:25824290; p130CAS<MI00155-GFSTF.0> PMID:25824290
- CG10038: CG10038<f06638>
- caup: caup<1> PMID:1627479; caup<1> PMID:8892233
- CG5104: CG5104<c06516>
- sbs: sbs<1>
- loh: loh<MI02765-GFSTF.0> PMID:26102525; loh<MB05750> PMID:23874219
- Arl5 (ADP-ribosylation factor-like 5): Arl5<KO1> PMID:25795912
- CG8774: CG8774<PL00305>
- CR16735: CR16735<e03669>
- Sin3A: Sin3A<26> PMID:11711432
- dpr3: dpr3<MI05963> PMID:25824290
- ari-2: ari-2<EY00574>
- PIG-H: PIG-H<f04901>
- Fs(2)Ket: Fs(2)Ket<+t22> PMID:11102383; Fs(2)Ket<CA07301> PMID:17194782
- GstO2: GstO2<1> PMID:22219196; GstO2<EY14902>
- Tango5: Tango5<GFP> PMID:34019822
- ifm(2)RU4: ifm(2)RU4<1> PMID:10471711
- knon: knon<1400> PMID:28335714
- Tsp42Ek (Tetraspanin 42Ek): Tsp42Ek<e00673>
- Gat: Gat<33-1> PMID:35303417
- Mical: Mical<MI03653> PMID:25824290; Mical<unspecified> PMID:17350233
- pix: pix<L35> PMID:16291791
- His2Av: His2Av<72b> PMID:18445681
- Rubicon: Rubicon<f04462>
- ter: ter<U>
- lncRNA:CR45283 (long non-coding RNA:CR45283): lncRNA:CR45283<KO> PMID:27516619
- cbt: cbt<D148> PMID:33558234; cbt<EP2237> (recessive) PMID:16198331
- Spn: Spn<BG01796> PMID:17028343
- Snmp1: Snmp1<2> PMID:17943085; Snmp1<1> PMID:17943085
- NetB: NetB<BA00253> PMID:17194782
- aos (argos): aos<W11> PMID:7498742; aos<Δ5> PMID:11245584; aos<A254Δ15> PMID:1628618; 6 more
- Myo31DF: Myo31DF<CB04377> PMID:17194782; Myo31DF<EY08859>; Myo31DF<souther> PMID:16598258; 5 more
- Mod(var)E226: Mod(var)E226<E226> PMID:11901117
- pdm2: pdm2<d09994>
- CG7272: CG7272<c02435>
- CG10405: CG10405<EY07172>
- coro: coro<409> PMID:15090595; coro<EY05114>; coro<ex9> PMID:15090595; 3 more
- mrt: mrt<EY10964>
- Mdr50: Mdr50<KO> PMID:29056374
- Synd: Synd<EY07010> PMID:19059483; Synd<EP409> PMID:19059483
- Asx: Asx<P1> PMID:1349871; Asx<P1> PMID:10394912; Asx<P1> PMID:9604891
- l(3)04053: l(3)04053<EY01744>
- Larp4B: Larp4B<EY15686>; Larp4B<NP2535> PMID:29462618; Larp4B<f07116>
- PolD3: PolD3<EY15283>
- wbl: wbl<AR51> PMID:9420336
- 14-3-3epsilon: 14-3-3ε<ex5> PMID:17660572; 14-3-3ε<18A2> PMID:8770593; 14-3-3ε<j2B10> PMID:9159394; 3 more
- vg (vestigial): vg<CZ> PMID:31425502; vg<DJ1R22> PMID:31425502; vg<13A> PMID:31425502; 12 more
- E(spl)m7-HLH: E(spl)m7-HLH<EW3.12> PMID:25588303; E(spl)m7-HLH<EW3.4> PMID:25588303
- cv-c: cv-c<MI00245> PMID:25824290; cv-c<C5> PMID:10573866; cv-c<1> PMID:15843408; 1 more
- Kebab: Kebab<Δ11> PMID:21912673; Kebab<Δ57> PMID:21912673; Kebab<Δ2> PMID:21912673; 5 more
- Galk: Galk<c03848>
- Vang: Vang<stbm-6> PMID:15329345; Vang<stbm-6> PMID:9463361; Vang<UAS.cWa> PMID:15329345
- Grx1: Grx1<PL00166>
- sw: sw<1> PMID:12454067
- Ccdc56: Ccdc56<D6> (dominant) PMID:22610097; Ccdc56<D11> (dominant) PMID:22610097
- CG13369: CG13369<d06819>
- CG5026: CG5026<EY07117>
- CG3961: CG3961<PL00030>
- E(rst)K45: E(rst)K45<K45> PMID:10978286
- SuUR: SuUR<ES> PMID:9636184; SuUR<PL00327>
- CG3588: CG3588<f04005>
- clm: clm<1> (male)
- Arl6IP1: Arl6IP1<c01273>; Arl6IP1<KO1> PMID:35346366; Arl6IP1<KO2> PMID:35346366; 1 more
- Thin-wing: Thin-wing<1>
- pum: pum<EY08312>; pum<EY11048>; pum<MI04825> PMID:25824290; 4 more
- na: na<e04385>
- zuc: zuc<f01342>; zuc<EY11457>
- cop: cop<1>
- COX4L (Cytochrome c oxidase subunit 4-like): COX4L<KO> PMID:35327978
- Hmbs: Hmbs<EY08420>
- Hers: Hers<EY12028>
- PH4alphaEFB: PH4αEFB<EY13295>; PH4αEFB<02>
- unk: unk<R16> PMID:1339381
- ssp2: ssp2<ΔB> PMID:26668329; ssp2<Δ19> PMID:26668329; ssp2<32> PMID:26668329; 1 more
- CG6709: CG6709<e02786>
- hrm: hrm<Δ1> PMID:30318245
- Gr23a: Gr23a<d07944>
- Nha1: Nha1<f02140>
- sesB: sesB<EY08924>; sesB<org> PMID:14668379; sesB<9Ed-2> (male) PMID:10511565; 2 more
- numb: numb<SW> PMID:9409662; numb<EY16020>
- cpx: cpx<EY08838>
- Antp: Antp<Aus>; Antp<GFP> PMID:32053778; Antp<72j>; 2 more
- Su(var)3-9: Su(var)3-9<12>; Su(var)3-9<2>; Su(var)3-9<5>; 15 more
- pigs: pigs<C1> PMID:15060822; pigs<EY00480>
- CG12746: CG12746<EY10535>
- Claspin: Claspin<EY11302>
- Su(var)301: Su(var)301<301> PMID:19057646
- Dox-3: Dox-3<KD95> PMID:9238517
- CG11986: CG11986<EY16734>
- wls: wls<EY11001>
- drpr: drpr<MI07659-GFSTF.1> PMID:26102525; drpr<Δ5> PMID:25111228; drpr<Δ5> PMID:18455990
- l(2)49Fb: l(2)49Fb<2> PMID:3143621
- Ptpmeg2: Ptpmeg2<f06600>
- CG9876: CG9876<f03881>
- CG3097: CG3097<d11614>
- CG4896: CG4896<EY07931>
- mab-21: mab-21<f02334>
- Ssb-c31a: Ssb-c31a<e02272>
- Calr: Calr<CA06507> PMID:17194782; Calr<BG02115> PMID:17028343; Calr<BG02566> PMID:17028343; 1 more
- CalpA: CalpA<808> PMID:22827336
- CG12708: CG12708<d04821>
- Abcd1: Abcd1<f00836>; Abcd1<39C-34> PMID:15340080
- Gyc76C: Gyc76C<e03087>; Gyc76C<EY02825>
- vir: vir<ts> PMID:11156988; vir<2f> PMID:11156988; vir<2f> (male) PMID:8575302
- Prp18: Prp18<c07155>
- N (Notch): N<Ax-16> PMID:10683181; N<Ax-16> PMID:9602542; N<Ax-16> PMID:8565848; 14 more
- lncRNA:TS4 (long noncoding RNA: testis-specific 4): lncRNA:TS4<KO> PMID:27516619
- jumu: jumu<EY10708>; jumu<CC00294> PMID:17194782; jumu<MI00438> PMID:25824290
- cN-IIIB: cN-IIIB<f06587>
- Usp47 (Ubiquitin specific protease 47): Usp47<EY11769>; Usp47<Δ2> PMID:18160715; Usp47<Δ1> PMID:18160715
- CG10809 (uncharacterized protein): CG10809<f01651>
- Rcd-1: Rcd-1<EY05185>
- Naxd: Naxd<e03196>
- CG34228: CG34228<6-4>; CG34228<11-2>
- CG10086: CG10086<MI01169-GFSTF.1> PMID:26102525
- Egfr: Egfr<SOK1> PMID:15166146; Egfr<lexAVP16> PMID:30158176; Egfr<JE3> PMID:8946251; 9 more
- Cftr: Cftr<EY13911>
- WASp: WASp<MI05533> PMID:25824290; WASp<EY06238>; WASp<MI05533-GFSTF.0> PMID:25824290
- CG11226: CG11226<EY16243>
- acd(2)5N15: acd(2)5N15<5N15> PMID:9405700
- CG34417: vs<EY05211>
- arr: arr<αTub84B.PS> PMID:24917503; arr<MI03803-GFSTF.1> PMID:25824290
- Pex2: Pex2<HP35039> PMID:19933170
- Dop1R2: Dop1R2<attP> PMID:22902500
- CG13875: CG13875<d10431>
- lncRNA:TS27: lncRNA:TS27<KO> PMID:27516619
- Npc2a (Niemann-Pick type C-2a): Npc2a<376> PMID:17804599; Npc2a<239> PMID:17804599; Npc2a<271> PMID:17804599
- Rga: Rga<EY10731>; Rga<03834-rev> PMID:9475742
- akirin: akirin<EY08097>
- Glyp: Glyp<3-13> PMID:32679096; Glyp<MI00957-GFSTF.0> PMID:26102525; Glyp<k07918> PMID:30918052
- Trf4-1 (Topoisomerase related function 4-1): Trf4-1<EY14679>
- Fam92 (Fam92): Fam92<1> PMID:31821146
- Sik3: Sik3<f03280>; Sik3<48> PMID:21565616; Sik3<EY14354>
- pers: pers<1>
- sty: sty<EY11239>
- fnc: fnc<1> (male)
- Pka-R2: Pka-R2<EY11550>; Pka-R2<Cos-A1> PMID:3596008; Pka-R2<Cos-A1>; 2 more
- Tmem43: Tmem43<18> PMID:35869176
- CG3301: CG3301<e03242>
- CG6296 (uncharacterized protein): CG6296<f00739>
- mus305 (mutagen-sensitive 305): mus305<ZIII-1990> PMID:15166149; mus305<ZIII-5751> PMID:15166149; mus305<ZIII-3162> PMID:15166149; 21 more
- Pka-C3: Pka-C3<EY03065>; Pka-C3<d> PMID:29410515
- Prosbeta7: Prosβ7<EY10024>
- Ppt2: Ppt2<c02813>
- lncRNA:CR44371: lncRNA:CR44371<KO> PMID:27516619
- CG6179: CG6179<f08025>
- cu: cu<3> PMID:19581445; cu<4> PMID:19581445; cu<d05983>; 1 more
- Ggamma30A: Gγ30A<EY11766>; Gγ30A<e00834>
- Chro: Chro<1a> PMID:17540360
- Cubn2: Cubn2<E3-1> PMID:34738617
- Cyp6a13: Cyp6a13<d04675>
- Ran: Ran<EY05705>
- CG14441: CG14441<d10785>
- H217: H217<H217> PMID:9485050
- CG13043: CG13043<e01947>
- dgrn: dgrn<EY09862>
- ADD1: ADD1<2> PMID:24990964; ADD1<1> PMID:24990964
- Syt1: Syt1<AD4> PMID:21307261; Syt1<MI02197> PMID:25824290
- CG11164: CG11164<EY08784>; CG11164<f03984>
- Octbeta1R: Octβ1R<f02819>; Octβ1R<MI05807> PMID:25824290
- spict: spict<mut> PMID:17220882
- rin: rin<1> PMID:10725247; rin<EY05170>; rin<2> PMID:23874212; 1 more
- ATPsynB: ATPsynB<EY03793>
- koko: koko<EY16502>
- NAT1: NAT1<EY08892>
- Nsf2: Nsf2<A6> PMID:16415372
- CG13082 (uncharacterized protein): CG13082<f06243>
- CG7720 (uncharacterized protein): CG7720<f04152>
- topi: topi<Z3-2139> PMID:15084455; topi<Z3-3767> PMID:15084455; topi<Z3-0707> PMID:15084455
- Kul: Kul<CR00477-TG4.1> PMID:30726744
- AGO3: AGO3<t3> PMID:19395009
- Nle: Nle<k13714> PMID:9857191
- CG7546: CG7546<PL00277>
- TBPH: TBPH<KO.hTARDBP.G294A.DsR+> PMID:28686708; TBPH<KO.hTARDBP.WT.DsR+> PMID:28686708; TBPH<KG08578> PMID:22870402; 2 more
- dnt (doughnut on 2): dnt<42.3> PMID:22403643
- Ucp4A: Ucp4A<DL> PMID:25145627
- Smurf: Smurf<15C> PMID:11703946; Smurf<11R> PMID:11703946
- jdp: jdp<c01474>
- CG14635: CG14635<c05722>
- Hcs: Hcs<EY14537>
- snRNA:U2:34ABa: snRNA:U2:34ABa<EY07636>
- prod: prod<EY11391>
- Vsx1: Vsx1<d07615>
- lncRNA:TS9: lncRNA:TS9<KO> PMID:27516619
- pur: pur<2> (recessive)
- Haspin (haspin): Haspin<128> PMID:33836043; Haspin<128> PMID:32750047
- qs: qs<2> (cold sensitive) PMID:2116788; qs<2> (male) PMID:2116788
- Fbxl4: Fbxl4<f04022>; Fbxl4<e02322>
- exi: exi<1> (female)
- PGRP-SC1a: PGRP-SC1a<Z2-4761> PMID:16407137
- E(rst)H65: E(rst)H65<H65> PMID:10978286
- Myo61F (Myosin 61F): Myo61F<1> PMID:25659376
- lncRNA:CR44401 (long non-coding RNA:CR44401): lncRNA:CR44401<KO> PMID:27516619
- CG14304: CG14304<e03260>
- CG5359: CG5359<e03976>
- Grip71 (Grip71): Grip71<120> PMID:23213433
- ND-13B: ND-13B<EY07792>
- hkb: hkb<AI7> PMID:10648227; hkb<s5953> PMID:8787765
- eIF1A (eukaryotic translation initiation factor 1A): eIF1A<EY04874>
- hep: hep<1> (female); hep<1> PMID:9405368
- rey: rey<3> (female)
- eya: eya<NQ.GR> PMID:23554934; eya<2> PMID:9622628; eya<3> PMID:31075100; 21 more
- CG15011: CG15011<e02675>
- CG10916: CG10916<f03629>
- rl: rl<13R> PMID:9927462; rl<1> PMID:9927462; rl<1> PMID:11262240; 3 more
- lncRNA:CR45670: lncRNA:CR45670<KO> PMID:27516619
- cex: cex<KS181> PMID:8478679; cex<KS181>
- CG34140: CG34140<EY08642>
- Ir31a: Ir31a<f06333>
- Acp26Aa: Acp26Aa<1> PMID:7479736
- sqz (squeeze): sqz<PE>
- CG5447: CG5447<c02058>; CG5447<EY13514>
- Rab27 (Rab27): Rab27<EY05588>; Rab27<Gal4-KO> PMID:32627932; Rab27<Gal4-KO> PMID:33666175; 4 more
- CG1116: CG1116<CB03511> PMID:17194782
- Lztr1: Lztr1<MB12128> PMID:32339168; Lztr1<KO> PMID:32339168
- Mos: Mos<unspecified> PMID:14711418
- CtBP (C-terminal Binding Protein): CtBP<S025616>; CtBP<EY03427>
- eve::hry: eve::hry<eveΔ.hb> PMID:11311161
- CG11655: CG11655<f02934>
- btv: btv<1> PMID:9405700
- Fs (Follistatin): Fs<f00897>; Fs<null> PMID:34363758
- gukh: gukh<CB04444> PMID:17194782
- t: t<d07784>
- CG13793: CG13793<f01503>
- lap: lap<EY11719>; lap<rv1> PMID:9883738
- Or65a: Or65a<MI05929> PMID:25824290
- Spn28F: Spn28F<RT1A> PMID:29051389
- nrs (narrow scoop): nrs<1> (male)
- Cap-H2: Cap-H2<PL00617>
- CG9132: CG9132<f06514>
- Jheh3: Jheh3<EY09329>
- Pgant7: Pgant7<d11662>; Pgant7<EY12918>
- ImpL2: ImpL2<EY16442>; ImpL2<MI01638-GFSTF.0> PMID:25824290
- CG1317: CG1317<EY10924>
- crp: crp<EP721> PMID:10471707; crp<EY14841>; crp<EY07016>; 1 more
- CG34124: CG34124<f07566>
- CG16865: CG16865<f04739>
- cm: cm<f05774>
- mr: mr<EY04503>
- CG13738: CG13738<f07206>
- Akt: Akt<3> PMID:11292874; Akt<3> PMID:11872800
- E(rst)E370: E(rst)E370<E370> PMID:10978286
- Alu: Alu<56c>
- pelo: pelo<LA00223>; pelo<1> PMID:7588080
- Xpc: Xpc<B1> PMID:1474914; Xpc<LA00083>
- lncRNA:CR43655: lncRNA:CR43655<KO> PMID:27516619
- apt: apt<CC01392> PMID:17194782; apt<MT11> PMID:11438940; apt<tdf-C5-2-5>; 3 more
- CG32066: cyri<EY06676>; cyri<B1> PMID:15060822; cyri<Δ2> PMID:39453414
- Decay: Decay<ΔH10> PMID:16980627; Decay<ΔK2> PMID:16980627
- sth: sth<1>
- Smug: Smug<f01940>
- CG1910: CG1910<CC01491> PMID:17194782
- RpS28a: RpS28a<SK5> PMID:29051389; RpS28a<SK2> PMID:29051389
- lncRNA:CR43852: lncRNA:CR43852<KO> PMID:27516619
- Skp2 (S-phase kinase-associated protein 2): Skp2<CB02188> PMID:17194782
- INPP5E: INPP5E<MI02221> PMID:26723017; INPP5E<1> PMID:26723017; INPP5E<MI02221-GFSTF.2> PMID:26102525
- mir-304: mir-304<KO> PMID:25535920
- mago: mago<ETo2> PMID:11454766; mago<2> PMID:9210377; mago<1> PMID:9210377; 1 more
- DIP-zeta: DIP-ζ<MI03838-GFSTF.0> PMID:26102525
- CG14591: CG14591<LH260> PMID:19297412
- CG18508: CG18508<43>; CG18508<40>
- ds: ds<EY10647>; ds<c01777>
- lobo: lobo<lobo> PMID:21289096
- Tep3: Tep3<d03976>
- Cenp-C: Cenp-C<Z3-4375> PMID:24248385
- corolla: corolla<129> PMID:23173088; corolla<166> PMID:23173088; corolla<1> PMID:23173088; 1 more
- RacGAP84C: RacGAP84C<CRISPR> PMID:33646271
- CSN1b: CSN1b<EY06225>
- b: Adc<b-1> PMID:15878647; Adc<79d6> PMID:10471707; Adc<79a3>
- AGO1: AGO1<CA06914> PMID:17194782
- CG11699 (uncharacterized protein): CG11699<EY05909>
- PK2-R1: PK2-R1<f01901>
- Su(dpp)YE12: Su(dpp)YE12<YE12> PMID:15972466
- Dh31: Dh31<KG09001>
- olfB: olfB<x4> PMID:2121923
- esc (extra sexcombs): esc<T32P> PMID:40539649; esc<T2A-Ref> PMID:40539649; esc<I254V> PMID:40539649
- conu (conundrum): conu<MB06749> PMID:23468526; conu<LL04815> PMID:23468526; conu<CRISPR> PMID:33646271
- Atg8a: Atg8a<G116X> PMID:33249988; Atg8a<KG07569>
- Vamp7: Vamp7<EY09354>
- chk: chk<CB04412> PMID:17194782; chk<CRSPR> PMID:29352169; chk<MB04207> PMID:29352169
- gce: gce<MB07696> PMID:21968404; gce<2.5k> PMID:21968404
- pon: pon<e02353>
- ppk29 (pickpocket 29): ppk29<f06838>
- Magi: Magi<bst> PMID:27074039
- Zip48C: Zip48C<EY11307> PMID:17895362; Zip48C<EY11307>
- MMS-1: MMS-1<MMS-1> PMID:11267835
- Rbp4: Rbp4<1>
- rux: rux<unspecified> PMID:12072468; rux<3> PMID:11231149; rux<e00579>
- C62 (C62): C62<C62> PMID:1627479
- CG14325: CG14325<f03448>
- hiro: hiro<F1> PMID:29425495
- Inos: Inos<ΔDF> PMID:29991509
- srd: srd<1>
- macrofine: macrofine<1> (male)
- Su(rst)B183: Su(rst)B183<B183> PMID:10978286
- Baldspot: Baldspot<EY05228>; Baldspot<MI01256> PMID:25824290; Baldspot<27>
- Acph-1: Acph-1<n11>; Acph-1<n4>; Acph-1<n5>
- CG15445: CG15445<d04454>
- RpL19 (Ribosomal protein L19): RpL19<ex34> PMID:8297785; RpL19<ex31> PMID:8297785
- lncRNA:CR43721: lncRNA:CR43721<KO> PMID:27516619
- lncRNA:CR43625: lncRNA:CR43625<KO> PMID:27516619
- CG31468: CG31468<M4>; CG31468<M2>
- rdgC: rdgC<MI00126-GFSTF.1> PMID:25824290; rdgC<MI00126> PMID:25824290
- Taf1 (TBP-associated factor 1): Taf1<EP421> PMID:10655500
- ms(3)Z3-5231: ms(3)Z3-5231<Z3-5231> PMID:18405358
- ytr: ytr<EY10003>; ytr<13>
- Amnionless: Amnionless<3> PMID:34738617
- aurA: aurA<WK> PMID:23685146
- Gapvd1: Gapvd1<e02476>
- Nlg3: Nlg3<KO127> PMID:25228693; Nlg3<KO88> PMID:25228693
- pt: pt<3>
- E(rst)B37: E(rst)B37<B37> PMID:10978286
- par-1: par-1<k06323> PMID:10830165; par-1<EP1144>; par-1<k05603>
- ea (easter): ea<3R-253-22>
- modSP: modSP<1> PMID:19590012; modSP<2> PMID:19590012; modSP<f01711>
- bru1: bru1<MI00135-GFSTF.1> PMID:25824290
- ctrip: ctrip<19F1> PMID:21525955
- Delta: Delta<G.10> PMID:15020426; Delta<sup4> PMID:1418999; Delta<sup5> PMID:1418999; 21 more
- CG2691: CG2691<EY08204>
- Fmr1: Fmr1<3> PMID:12086644; Fmr1<Δ50M> (recessive) PMID:25908854; Fmr1<EP3517> PMID:12086644; 11 more
- Zip88E: Zip88E<EY11179>
- snoRNA:Me18S-C1968: snoRNA:CD60<G8117> PMID:35648437
- Rbf: Rbf<120a> PMID:10022834; Rbf<15a> PMID:10022834; Rbf<38a> PMID:10022834; 1 more
- sine: sine<1> PMID:9539434
- DCAF12: DCAF12<EY05707>
- JMJD5: JMJD5<e01240>; JMJD5<KO> PMID:28701701
- Cyp301a1 (Cytochrome P450 301a1): Cyp301a1<f02301>
- CG8229: CG8229<EY07992>
- CG14212: CG14212<e01721>
- ort: ort<e02083>; ort<EP6344> PMID:16822982
- pip: pip<PL00393>
- Pvr: Pvr<c03211> PMID:11955438; Pvr<f06259>
- CG13599: CG13599<EY08519>
- CG14439: CG14439<f06522>
- CG12493: CG12493<G4506> PMID:21300896
- Buffy: Buffy<H37> PMID:17417787; Buffy<EY11259>
- smal: smal<f05536>
- Pgam5: Pgam5<1> PMID:21151955
- LpR2 (Lipophorin receptor 2): LpR2<Df> PMID:21347279; LpR2<EY07715b>
- ATP6AP2: ATP6AP2<EY03616-ex> PMID:20579879; ATP6AP2<EY03616-excΔ> PMID:20579883
- DNaseII (Deoxyribonuclease II): DNaseII<lo> PMID:22916150; DNaseII<lo> PMID:12381665
- ms(2)05704: ms(2)05704<05704> PMID:9550716
- elg1: elg1<MI08386> PMID:27198229
- mirr: mirr<DH-1>
- Eip93F: Eip93F<f08111>; Eip93F<MI05200-GFSTF.1> PMID:25824290
- robo2: robo2<robo2> PMID:20144763; robo2<4xHA> PMID:34411419
- roq (roquin): roq<EY09493>
- ReepA (Receptor expression enhancing protein A): ReepA<Δ258> PMID:25096240; ReepA<Δ275> PMID:25096240
- Rab23: Rab23<51> PMID:20124028; Rab23<CB03781> PMID:17194782; Rab23<CRISPR> PMID:33666175; 1 more
- pigeon: pigeon<2> PMID:7656987
- ms(3)Z3741: ms(3)Z3741<Z3741> PMID:18405358
- lncRNA:CR44413: lncRNA:CR44413<KO> PMID:27516619
- CG44249: miso<null> PMID:40169226
- Hml: Hml<f03374>
- lncRNA:CR43356 (long non-coding RNA:CR43356): lncRNA:DREAMer<KO> PMID:27516619
- CG13344: CG13344<c05454>
- brp: brp<MI02987-GFSTF.0> PMID:25824290
- nuf: nuf<e03568>; nuf<EY07564>
- CG9287: CG9287<EY04077>
- Gprk2: Gprk2<MI01907> PMID:25824290; Gprk2<EY09213>; Gprk2<MI01907-GFSTF.1> PMID:25824290; 1 more
- Ostgamma: Ostγ<EY16757>
- Dbx: Dbx<Δ48> PMID:19710170
- CG10898: CG10898<c05103>
- mthl2: mthl2<e01373>
- Lmx1a: Lmx1a<Δ1> PMID:29615466
- Eig71Ei: Eig71Ei<f04943>
- vvl: vvl<sep> PMID:7588073
- ha: ha<1> (male)
- CG8788: CG8788<EY07464>
- unc: unc<f04004>
- CG7110: CG7110<CB04925> PMID:17194782; CG7110<EY07530>
- Pkd2: Pkd2<ko2> PMID:14680633; Pkd2<ko42> PMID:14680633; Pkd2<ko67> PMID:14680633
- sosie: sosie<5> PMID:23213377; sosie<4> PMID:23213377
- Rae1: Rae1<Z5584> PMID:23788425
- fz: fz<619>; fz<EY13696>; fz<C11> PMID:35542970; 4 more
- ihog: ihog<GLC> PMID:20048000; ihog<DC1> PMID:21044292; ihog<e02142> PMID:16630821
- CG9331: CG9331<CB04962> PMID:17194782; CG9331<EY06494>
- CYLD: CYLD<f00814> PMID:17553907; CYLD<mr4> PMID:17765686
- exr: exr<1>
- CarT: CarT<43> PMID:26653853; CarT<16A> PMID:26653853; CarT<1> PMID:26713872; 2 more
- CG32448 (uncharacterized protein): CG32448<e00249>; CG32448<J3>; CG32448<J5>
- CG6231: CG6231<f01139>
- E(var)301: E(var)301<1>
- DAT: DAT<fmn> PMID:20376353
- Su(dx): Su(dx)<JD> PMID:38785929
- raw: raw<dcp-1> PMID:31492772
- ifm(2)RS10: ifm(2)RS10<1>
- CG11893: CG11893<c03576>
- mav: mav<ko> PMID:30157422
- bgm: bgm<38f> PMID:19697145; bgm<EY03176>
- dta: dta<1>
- CG1105 (uncharacterized protein): CG1105<LA00615>
- CG12391: CG12391<e00914>
- fat-spondin: fat-spondin<k15914> PMID:16816414
- sea: sea<BG02200> PMID:17028343
- dgo: dgo<380> PMID:11703927; dgo<269> PMID:11703927; dgo<195> PMID:11703927; 1 more
- tx-like: tx-like<Ab2>
- GXIVsPLA2: GXIVsPLA2<f00744>
- en: en<10B-5> PMID:9108369; en<1> PMID:9023986; en<1> PMID:2504633; 5 more
- how: how<Rab24>; how<E7-3-4> PMID:9344542; how<E7-3-4>; 3 more
- Cerk: Cerk<CB04388> PMID:17194782; Cerk<1> PMID:21148295
- maca: maca<null> PMID:34181646; maca<R1> PMID:34181646
- Cln3: Cln3<ΔMB1> PMID:21372148
- CG18336: CG18336<B1>
- CRMP: Crmp<supIa1> PMID:22649077; Crmp<EY04380>; Crmp<supK1> PMID:22649077
- RpL17: RpL17<c02747>
- msd1: msd1<ex51> PMID:19684111; msd1<c04570>; msd1<EY11673> PMID:19684111
- yip3: yip3<c02887>
- Ae2: Ae2<2> PMID:31071312; Ae2<1> PMID:31071312
- Ilp3: Ilp3<1> PMID:20195512
- DppIII: DppIII<f00363>
- CG15093: Hibadh<d04924>
- dmGlut: dmGlut<DG29108> PMID:22359624; dmGlut<d06403> PMID:22359624; dmGlut<e02547> PMID:22359624; 1 more
- gl(2R)2-11: gl(2R)2-11<2R-2-11>
- W12: W12<W12> PMID:15545659
- wash: wash<exc15> PMID:18159949; wash<EY15549> PMID:27884932; wash<Δ185> PMID:27884932; 2 more
- CG14054 (uncharacterized protein): CG14054<EY07071>
- CG2926: CG2926<e01499>
- Hecw: Hecw<KO> PMID:34531401; Hecw<CI> PMID:34531401
- HDAC4: HDAC4<EY08910>; HDAC4<EY06270>; HDAC4<CA07134> PMID:17194782
- Daxx: Daxx<U26> PMID:17933869; Daxx<U42> PMID:17933869; Daxx<U32> PMID:17933869
- CG34342: CG34342<c04626>
- CG30414: CG30414<e03801>
- Agpat1: Agpat1<e03305>
- H: H<ΔM2> PMID:27713501; H<Cfs> PMID:27713501; H<cwt> PMID:27713501; 11 more
- GC: Ggcx<EP304-1-1> PMID:16640725; Ggcx<PL00440>; Ggcx<EY11986>; 1 more
- CG4594: CG4594<f04335>
- Taf2: Taf2<c03353>
- crm: crm<EY05302>
- CG13559: CG13559<SK6> PMID:29051389; CG13559<SK7> PMID:29051389
- Gld: Gld<e02730>
- Mod(var)1025: Mod(var)1025<1025> PMID:11901117
- Ptpmeg: Ptpmeg<EY10853>; Ptpmeg<03>; Ptpmeg<EY13883>; 4 more
- mth: mth<1> PMID:9794765
- CCHa1-R: CCHa1-R<KG09085>
- CG1894: Myst5<f06204> PMID:26894919
- fz3: fz3<G10> PMID:10498678
- dikar: dikar<1> PMID:17893736; dikar<KG00884> PMID:17893736; dikar<3> PMID:17893736; 4 more
- lncRNA:CR44874: lncRNA:CR44874<KO> PMID:27516619
- mle: mle<e04702>; mle<subRBD2> (female limited) PMID:30649456; mle<ΔRBDs> (female limited) PMID:30649456; 1 more
- lncRNA:TS24: lncRNA:TS24<KO> PMID:27516619
- diva: diva<1> PMID:7857635; diva<2> PMID:7857635
- CG9135: CG9135<f03307>
- CG5273 (uncharacterized protein): CG5273<e00608>
- aop: aop<A141> PMID:16600208; aop<pok-sr15> PMID:1495974; aop<pok-x8> PMID:8575295; 2 more
- Rox8: Rox8<EY04187>; Rox8<KO> PMID:33203680
- CG30392: CG30392<c01436>
- Tbh: Tbh<M22> PMID:8656284; Tbh<M25> PMID:8656284; Tbh<nM18> PMID:8656284; 1 more
- ltl: ltl<c06895>
- mir-133: mir-133<KO> PMID:25535920
- CG10587: CG10587<c01705>
- Sgt1: Sgt1<f07676>
- tsl (torso-like): tsl<Δ> PMID:23959885
- lncRNA:CR43718: lncRNA:CR43718<KO> PMID:27516619
- MFS14: MFS14<CA06962> PMID:17194782
- Pdk: Pdk<4018> PMID:9115642
- CG3740: CG3740<CRISPR> PMID:38335241
- Sxl::U2af65: Sxl::U2af65<USx.hs> (female) PMID:9207093; Sxl::U2af65<RS-Sx.hs> (female) PMID:9207093
- CG11811: oya<EY03154>
- CLIP-190: CLIP-190<KO> PMID:25694447; CLIP-190<KO> PMID:23918939
- Hexo1: Hexo1<e00001>
- Traf6: Traf6<ex1> PMID:14585960
- ntc: ntc<ms771> PMID:20392747; ntc<f03797>; ntc<f07259>
- REPTOR: REPTOR<KO> PMID:25920570
- Su(rst)G67: Su(rst)G67<G67> PMID:10978286
- nesd: nesd<EY08338>; nesd<EY11086>
- CG42724: CG42724<c01987>
- dpr1: dpr1<MI02201> PMID:25824290
- Scruffy: Scruffy<R10> PMID:9367427; Scruffy<R5> PMID:9367427; Scruffy<R8> PMID:9367427; 1 more
- bmm: bmm<rev> PMID:16054079; bmm<1> PMID:16054079
- GlcAT-P: GlcAT-P<PL00294>
- sgl: sgl<EY04671>; sgl<CB05101> PMID:17194782; sgl<W27> PMID:15545659; 1 more
- CG8891: CG8891<EY05351>
- meng: meng<MI03008-GFSTF.1> PMID:25824290; meng<MI03008> PMID:25824290; meng<MI03008-GFSTF.1> PMID:29473541
- fu: fu<14> PMID:28305630; fu<1> PMID:10654600; fu<v22> PMID:8049467
- sau (sauron): sau<Z2217> PMID:28883096
- htt: htt<KO>; htt<98E2> PMID:19380309
- Pngl: Pngl<EY05022>
- Ntl: Ntl<EY05549>
- Br140: Br140<d07859>
- tefu: tefu<atm-8> (conditional) PMID:22355133; tefu<ZIII-5190> PMID:22446318; tefu<red31> PMID:15256487
- E(faf)E337: E(faf)E337<E337> PMID:9332974
- blot: blot<EY13445>
- CG4213 (uncharacterized protein): CG4213<EY12706>
- Alk: Alk<ΔRA> PMID:35972154; Alk<Y1355S> PMID:35972154; Alk<F1251L> PMID:35972154
- Su(rst)D231: Su(rst)D231<D231> PMID:10978286
- CG10561: CG10561<f06260>
- bin3: bin3<68> PMID:38100593; bin3<20> PMID:38100593; bin3<EY11308>; 3 more
- Zmynd10 (Zinc finger MYND-type containing 10): Zmynd10<EY10866>; Zmynd10<EY10866> PMID:23891471
- CG17129: CG17129<EY14090>
- Adk3: Adk3<EY08235>
- Gr98d: Gr98d<SK2> PMID:29051389; Gr98d<SK1> PMID:29051389
- mtgo: mtgo<CPTI001586> PMID:30539716
- mEFG1: mEFG1<27Ea-7> PMID:2108904
- CG33510: CG33510<MI07890-GFSTF.1> PMID:26102525
- Tsp42Ep (Tetraspanin 42Ep): Tsp42Ep<c02475>
- sturkopf: sturkopf<35.7> PMID:30917324
- CG3386: CG3386<EY06497>
- fc: fc<1>
- salto: salto<d09417>; salto<1> PMID:30601696; salto<f07564>
- CG13248: CG13248<MI10126-GFSTF.1> PMID:26102525
- ste24a: ste24a<e00442> PMID:22690372; ste24a<c02930> PMID:22690372
- CG3793: CG3793<f03871>
- CenG1A: CenG1A<k10802> PMID:10471707; CenG1A<KO.w+> PMID:24845618; CenG1A<EY10943>
- Dnaaf4: Dnaaf4<null> PMID:35873488
- lncRNA:CR43848: lncRNA:CR43848<KO> PMID:27516619
- Jupiter: Jupiter<G00147>; Jupiter<G00147> PMID:15589158; Jupiter<MI00919> PMID:25824290; 3 more
- fz4 (frizzled 4): fz4<25-1> PMID:22069480; fz4<3-1> PMID:22069480
- bsd: bsd<EY10775>
- by: by<33c> PMID:15030759; by<3R-13> PMID:9136017; by<3R-13>
- CG10919: CG10919<f00574>
- CG5853: CG5853<MI02457-GFSTF.1> PMID:25824290
- Unc-76 (Uncoordinated 76): Unc-76<EY09103>
- Efhc1.2: Efhc1.2<f00140>
- Liprin-gamma: Liprin-γ<f01268>
- CG30184: CG30184<f04532>
- CBP: CBP<EP1201> PMID:12242233
- CG9663: CG9663<EY11480>
- CG43373: CG43373<e01330>
- snky: snky<2> PMID:9630751; snky<1> PMID:9630751
- zyd: zyd<3> PMID:23325253; zyd<2> PMID:23325253; zyd<1> PMID:23325253
- SiaT: Siat<S23> PMID:20445073
- Fas3: Fas3<E25> PMID:7877688; Fas3<n1>; Fas3<MI03674> PMID:25824290; 2 more
- dlp: dlp<ΔGAG> PMID:38072044; dlp<MI04217-GFSTF.1> PMID:25824290; dlp<PL00308>; 3 more
- BG01918: BG01918<BG01918> PMID:17028343
- MESK2: MESK2<EP2347> PMID:11063696; MESK2<EY04505>
- kuk (kugelkern): kuk<EY07696> PMID:16421189; kuk<EY07696>
- sfl (sulfateless): sfl<KI.mNdst1> PMID:38616954; sfl<MI02467-GFSTF.2> PMID:26102525; sfl<KG10053>
- Vps37B: Vps37B<EY06250>
- CG31689: CG31689<CB03239> PMID:17194782
- CG2017: Gtpbp2<EY00284>; Gtpbp2<EY03010>
- BG02022: BG02022<BG02022> PMID:17028343
- lncRNA:CR43608: lncRNA:CR43608<KO> PMID:27516619
- Oct-TyrR (Octopamine-Tyramine receptor): Oct-TyrR<hono> PMID:10713442; Oct-TyrR<PL00408>; Oct-TyrR<PL00460>
- Su(var)325: Su(var)325<1>
- Su(dpp)39CDE: Su(dpp)39CDE<1>
- Cyp318a1: Cyp318a1<f01983>
- dpn (deadpan): dpn<MI00051> PMID:25824290
- bchs: bchs<10> PMID:17079274; bchs<13> PMID:17079274; bchs<105> PMID:17079274; 7 more
- Strica: Strica<3> PMID:17464325; Strica<2> PMID:17464325; Strica<4> PMID:17464325; 1 more
- Sbp2: Sbp2<ex83> PMID:16979558
- CG1077: CG1077<e02817>
- Su(Mir)2: Su(Mir)2<2H3-1> PMID:21625003; Su(Mir)2<1C2-2> PMID:21625003
- rho-7: rho-7<CB-0229-3> PMID:16713954
- Tmc: Tmc<f01875>
- hts (hu li tai shao): hts<W532X> PMID:21128303; hts<K24>; hts<ΔG> PMID:21128303; 1 more
- BG01686: BG01686<BG01686> PMID:17028343
- CG32301: CG32301<SK1> PMID:29051389; CG32301<SK2> PMID:29051389
- Rab9D (Rab at 9D): Rab9D<f06390>
- CG1324: CG1324<c06609>
- mir-184: mir-184<KO> PMID:25535920; mir-184<Δ> PMID:19619497
- lncRNA:TS26: lncRNA:TS26<KO> PMID:27516619
- GTD74-61-3: GTD74-61-3<GTD74-61-3> PMID:11156992
- mir-10: mir-10<KO> PMID:25535920
- vls: vls<2L-296-38>
- mir-263b: mir-263b<Δ> PMID:25535920
- CG15894: CG15894<f00252>
- hbs: hbs<c06523>
- CG33158: CG33158<EY06025>; CG33158<PL00469>; CG33158<PL00447>
- Dyrk3: Dyrk3<118E-15> PMID:15340080
- CG5001: CG5001<c05411>
- CG3164: vptr<CB02987> PMID:17194782
- UQCR-Q: UQCR-Q<KG08923>
- PPO2: PPO2<Δ> PMID:24788090
- CR30409: CR30409<EY09008>
- Mbs: Mbs<EP3727> PMID:11874917; Mbs<EP3727> PMID:12505998
- snRNA:U1:95Cc: snRNA:U1:95Cc<Δ> PMID:37917726
- CG11563: CG11563<e03170>
- CG13627: CG13627<EY13742>
- Su(var)307: Su(var)307<1> PMID:19057646
- ac: ac<cami> PMID:16084506; ac<sbm> PMID:16084506; ac<Hw-49c> PMID:1900349
- CG42542: CG42542<f01946>; CG42542<EY10895>; CG42542<EY14341>
- e: e<H1>; e<H3>
- CG14434: CG14434<EY05245>
- CG16799: CG16799<c00121>
- CG6276: CG6276<f04942>
- Hcf: Hcf<e02291>
- CG3609: CG3609<e02184>
- hng2 (hinge2): hng2<c02812>
- Pdp1: Pdp1<CB02246> PMID:17194782; Pdp1<EY14882>; Pdp1<3135> PMID:19726650
- E(var)302: E(var)302<1>
- Sc2: Tecr<CB04638> PMID:17194782
- insc: insc<EY09668>
- CG8289: CG8289<d10824>
- mir-278: mir-278<mirvana-1> PMID:16443211; mir-278<KO> PMID:25535920; mir-278<Gal4KI> PMID:16481470; 1 more
- mch: mch<1> (male)
- MAN1: MAN1<KG06361> PMID:18723885
- Cyp6a17: Cyp6a17<Δ173> PMID:22216356
- Got1: Got1<Crimea> PMID:3106567
- mRpL1: mRpL1<EY16600>
- lncRNA:CR44585: lncRNA:CR44585<KO> PMID:27516619
- CG4199: CG4199<e04396>
- CG1941: CG1941<c01452>
- CG3408: CG3408<05>
- RpL30: RpL30<k00308>
- Chchd2: Chchd2<H43> PMID:28589937; Chchd2<null> PMID:28589937
- CG5863: CG5863<f05947>
- Mrp4: Mrp4<M1> PMID:25474322; Mrp4<M2> PMID:25474322
- DNAlig4: DNAlig4<5> PMID:28040742; DNAlig4<5>; DNAlig4<29>; 1 more
- mAChR-A: mAChR-A<MI13848> PMID:31215865
- CG9555: CG9555<f00882>
- CG9515: CG9515<c05706>
- CG12395: Spef1a<1> PMID:40492112
- CG3735: CG3735<ZCL1614>
- 2L1738: 2L1738<2L1738> PMID:17603108
- Tsp3A: Tsp3A<e03287>
- Zn72D: Zn72D<CA07703> PMID:17194782
- prd1: prd1<e02295>
- Prosbeta4 (Proteasome beta4 subunit): Prosβ4<c05852>
- std: std<1> (reduced, heat sensitive)
- sncRNA:CR43701: sncRNA:CR43701<KO> PMID:27516619
- MCU: MCU<1> PMID:31042479; MCU<EY01803>; MCU<c03230>
- Usp1: Usp1<c05664>
- Tis11: Tis11<G1183> PMID:25342740; Tis11<EY09433>; Tis11<EY09107>; 1 more
- Pabp2: Pabp2<Wee-P59> PMID:14668392; Pabp2<CC00380> PMID:17194782
- CG34384: CG34384<f01626>
- Nepl12: Nepl12<f00626>
- fru: fru<EY09280>; fru<sat> PMID:10655225; fru<0-1> PMID:10655225; 6 more
- Syp: Syp<PL00557>; Syp<e00286+> PMID:23213441
